# sphingomyelin transfer activity (GO:0140338)

Organism: Homo sapiens
Source: miEAA, GO Annotations indirect mature

microRNAs (27):
hsa-miR-1229-3p, hsa-miR-1323, hsa-miR-140-3p, hsa-miR-181a-5p, hsa-miR-190a-3p, hsa-miR-192-5p, hsa-miR-193b-3p, hsa-miR-215-3p, hsa-miR-215-5p, hsa-miR-26b-3p, hsa-miR-30c-2-3p, hsa-miR-335-5p, hsa-miR-3616-5p, hsa-miR-4432, hsa-miR-4668-3p, hsa-miR-4795-5p, hsa-miR-5011-5p, hsa-miR-548a-3p, hsa-miR-548ar-3p, hsa-miR-548az-3p, hsa-miR-548e-3p, hsa-miR-548f-3p, hsa-miR-548g-3p, hsa-miR-548o-3p, hsa-miR-573,
hsa-miR-676-5p, hsa-miR-8060
